eosinophil differentiation
Canis lupus familiaris, Gene Ontology annotations

The process in which a relatively unspecialized myeloid precursor cell acquires the specializes features of an eosinophil.

Identifier: GO:0030222
Synonyms: eosinophil cell differentiation
Parent terms: is a granulocyte differentiation; is a cell development
Child terms with annotated genes: eosinophil fate commitment (2)
Aspect: biological process
Evidence codes: IEA electronic annotation

Genes annotated directly (2):
- STAT5A (signal transducer and activator of transcription 5A): involved in, IEA
- GATA1 (GATA binding protein 1): involved in, IEA

Further genes annotated to more specific terms (1):
GATA2
